Disease: spastic ataxia 5
Species: Homo sapiens
Database: GenCC gene-disease validity submissions
Identifier: MONDO:0013776

Genes (1):
- AFG3L2 (AFG3 like matrix AAA peptidase subunit 2): strong (autosomal recessive, Genomics England PanelApp); strong (autosomal recessive, Labcorp Genetics (formerly Invitae)) PMID:20725928 PMID:22022284; supportive (autosomal recessive, Orphanet) PMID:22022284; definitive (autosomal recessive, G2P) PMID:22022284 PMID:28449981; 1 more
